Set: EFO27
Species: Homo sapiens
Database: Harmonizome dataset DepMap CRISPR Gene Dependency
Description: Mucinous Ovarian Cancer cell line (Cancer Dependency Map)
Link: https://depmap.org/portal/cell_line/ACH-000936
Set type: cell line
Association: gene-cell line associations by sensitivity of cell line to gene knockdown
Measurement: relative cell proliferation

Genes (359):
OSR2, RASGEF1A, OR5P2, PPARG, ZNRF3, OR5P3, OVOL2, OR5D16, FAM177A1, HDAC1, PHGDH, CNGA3, SPATA46, GBE1, SEPTIN10, DTX4, SLC25A45, SCAMP3, IL1R2, FAM163A, PCDH17, TSPAN2, PGLYRP3, CXCR3, ZKSCAN7,
LMTK3, CNTNAP3B, PHF2, SAXO4, OR51A7, MAP4K2, ECRG4, MS4A10, NPR2, CCDC102A, OR9Q2, MCTS1, ID1, IL18RAP, TOPORS, FLAD1, MS4A15, OR10H5, OR8H1, ARNT, RNF115, SDHAF4, TDRD7, UROC1, NOL4L,
CNOT12, ABCA4, MAGT1, RBPJL, PRUNE2, FLCN, TENT5C, KCNJ2, HNRNPH3, ATP8B2, BSCL2, TUFT1, PYY, OR6B1, OR4D6, LAMTOR5, OR3A1, AXIN1, TMEM252, UQCC2, FZD10, FLRT1, RIPK4, KIFC1, SPAG8,
XPO7, STIP1, EPCIP, FERMT3, UBE3D, FKBP2, ATG9A, MAGI1, PPP2R5B, DPP3, PLAAT5, RET, CTSW, TAX1BP1, PHKG1, SHC1, RPS6KA4, PAK6, C20orf144, ADM5, MYO1G, OR10W1, SSR4, C2CD4D, TXNRD2,
LBHD1, TSSK6, SIM1, CHUK, IREB2, IGSF3, GAL3ST3, DDR2, PFKFB3, HOXA6, USP31, TMEM165, TM6SF2, OR5H14, ATOX1, NRXN2, PSD4, RALY, BAX, B3GNT8, MCIDAS, LHFPL2, PGLYRP4, SMOX, TSHB,
GSTM3, CREBBP, PIGU, ATP1A4, EPG5, OR5B21, TM2D1, ADAM15, KCNK7, IL38, ABCA10, OR4K13, MYO7B, ADAM30, NAALADL1, GOLGA4, SYT2, HCK, PBRM1, POTEH, CXCL13, DSE, PLEKHG4, NOX3, CCDC74A,
TEKT4, SEMA4F, UBE2B, PF4V1, SPMAP2L, MAP1A, CHRM1, CHCHD6, NXPH4, GRAMD1A, NPR1, KCNIP3, DRGX, HOGA1, UQCC3, CHAD, RAB3C, ATXN7L2, FOXN1, CRACDL, SNX7, SELENBP1, LRRC71, OR7C1, MYL9,
OR6N1, RHOC, DCAF8L1, TMEM176B, AP3M2, PGM5, BCL2L11, HACL2, TIGD3, CSF1, PLPBP, TBC1D8, PDILT, MYH15, PRICKLE3, KLF4, PAX8, SULT1C3, KCNS2, WNT5A, RETSAT, GALT, EGFR, CCDC17, OR1D5,
COMT, MAP4K4, POGK, VANGL2, RXRA, UPK3A, ARSG, CTNND1, MPDU1, SCGB1D4, OR5B17, SYPL1, RASGRP2, ARID5A, ITGA3, SYPL2, S100A9, ZNF706, ZFYVE27, PRKG2, AQP9, SPATA31A7, CD63, RAB3IL1, TUBAL3,
PLAAT3, CELF3, SPINDOC, OR9G4, VANGL1, GPR45, NPBWR1, SH3TC1, OR6C68, CHRFAM7A, TNS2, TBC1D10A, UBXN1, ADAM23, OR10A4, AMER1, TM9SF1, OR5AS1, CIPC, RPL41, SMARCD1, LIPE, TKFC, UQCC1, CNOT11,
UNC5CL, OR5L2, PGAM2, FBLN7, FKBP9, SNX32, TBC1D28, SDHAF2, NOX1, ACTBL2, HSF4, CHCHD5, OR10H2, OCLN, VWA3B, H4C2, ACOX2, OR4K17, NCR3LG1, CSGALNACT2, CLCF1, TAC4, RAP1GAP2, LRRN4, KDF1,
DOK1, SCGB1A1, RIC8A, GPR137, OAS2, CD180, ELMO2, MEF2D, SLC18A3, ALDOC, ZNF609, SNX22, NUCB1, NOS1AP, OLIG2, TMEM138, ANG, SLC12A1, RBP3, MOGS, PCK2, AP4B1, ZP3, APCS, LOXL3,
NCOA4, CCDC51, ARTN, TAF11, ANKRD31, ROPN1B, RGR, SLC22A11, CCDC87, TTLL11, ITIH6, BSDC1, ZNF658, TTC24, BCAN, SCNN1G, PLEKHG2, DNAJA2, MOCS2, IL36R, TMEM179B, ITCH, PHEX, IFIT2, MMACHC,
ZNF367, SMG9, CKAP2L, TTC19, FHL2, TBC1D2, B3GAT3, SLC22A8, INTU, RB1CC1, CDK5RAP3, CHST8, WRN, NPEPPS, FIS1, USP11, SPATA31A3, SCGB1D2, SLC16A4, TCN1, NFIL3, GNRH2, NAXE, CEP20, ASAP2,
IL17D, UBXN6, SELENOH, H2AC21, PRAF2, TYSND1, USF2, HABP4, RFX5
